# phototransduction, visible light

Organism: Gallus gallus
Source: Gene Ontology annotations
Aspect: biological process
Evidence codes: IBA biological aspect of ancestor; ISS sequence or structural similarity

The sequence of reactions within a cell required to convert absorbed photons from visible light into a molecular signal. A visible light stimulus is electromagnetic radiation that can be perceived visually by an organism; for organisms lacking a visual system, this can be defined as light with a wavelength within the range 380 to 780 nm.

Genes annotated directly (2):
- GNAT3 (G protein subunit alpha transducin 3): involved in, IBA
- PDE6C (phosphodiesterase 6C): involved in, ISS

Further genes annotated to more specific terms (2):
- GNAT2 (G protein subunit alpha transducin 2)
- RHO (rhodopsin)

Identifier: GO:0007603
Synonyms: visual cascade; visual transduction
Parent terms: is a phototransduction; is a detection of visible light
Child terms with annotated genes: G protein-coupled opsin signaling pathway (2)
